# protein desuccinylation

Organism: Danio rerio
Source: Gene Ontology annotations
Aspect: biological process
Evidence codes: ISS sequence or structural similarity

The removal of a succinyl group (CO-CH2-CH2-CO) from a residue in a peptide or protein.

Genes annotated directly (1):
- sirt5 (sirtuin 5): involved in, ISS

Identifier: GO:0036048
Parent terms: is a protein deacylation
Child terms with annotated genes: peptidyl-lysine desuccinylation (1)
